Disease: developmental and epileptic encephalopathy 47
Species: Homo sapiens
Database: Alliance of Genome Resources disease annotations
Description: A developmental and epileptic encephalopathy characterized by onset in the first days or weeks of life of intractable seizures, developmental regression after seizure onset, intellectual disability, and neurologic impairment that has material basis in heterozygous mutation in the FGF12 gene on chromosome 3q28.
Identifier: DOID:0080425
Synonyms: DEE47; early infantile epileptic encephalopathy 47; EIEE47
Parent terms: is a early infantile epileptic encephalopathy; is a autosomal dominant disease; is a developmental and epileptic encephalopathy
Evidence codes: IAGP association of genotype and phenotype; IEA electronic annotation

Associated genes (13):
- FGF10 (fibroblast growth factor 10): implicated via orthology, IEA based on bnl (Dme)
- FGF11 (fibroblast growth factor 11): implicated via orthology, IEA based on bnl (Dme)
- FGF12 (fibroblast growth factor 12): implicated, IAGP | implicated via orthology, IEA based on bnl (Dme)
- FGF13 (fibroblast growth factor 13): implicated via orthology, IEA based on bnl (Dme)
- FGF16 (fibroblast growth factor 16): implicated via orthology, IEA based on bnl (Dme)
- FGF19 (fibroblast growth factor 19): implicated via orthology, IEA based on bnl (Dme)
- FGF21 (fibroblast growth factor 21): implicated via orthology, IEA based on bnl (Dme)
- FGF22 (fibroblast growth factor 22): implicated via orthology, IEA based on bnl (Dme)
- FGF3 (fibroblast growth factor 3): implicated via orthology, IEA based on bnl (Dme)
- FGF4 (fibroblast growth factor 4): implicated via orthology, IEA based on bnl (Dme)
- FGF5 (fibroblast growth factor 5): implicated via orthology, IEA based on bnl (Dme)
- FGF6 (fibroblast growth factor 6): implicated via orthology, IEA based on bnl (Dme)
- FGF7 (fibroblast growth factor 7): implicated via orthology, IEA based on bnl (Dme)
